Organism: Saccharomyces cerevisiae
Source: YeastEnrichr library PPI Hubs BioGRID 2018
Set type: interaction partners of the named gene

Genes (85):
- CRM1 (exportin CRM1)
- THP2 (Thp2p)
- RPF2 (rRNA-binding ribosome biosynthesis protein RPF2)
- CIC1 (Cic1p)
- NOP2 (rRNA (cytosine-C5-)-methyltransferase NOP2)
- SSB1 (Hsp70 family ATPase SSB1)
- RPL10 (60S ribosomal protein uL16 RPL10)
- SNL1 (Snl1p)
- ORC1 (origin recognition complex subunit 1)
- RPF1 (rRNA-binding ribosome biosynthesis protein RPF1)
- RIX7 (putative AAA family ATPase RIX7)
- GCD11 (translation initiation factor eIF2 subunit gamma)
- NOP4 (mRNA-binding ribosome biosynthesis protein NOP4)
- BMS1 (GTPase BMS1)
- SSA1 (Hsp70 family ATPase SSA1)
- BRE5 (Bre5p)
- SLF1 (Slf1p)
- MRT4 (ribosome assembly factor MRT4)
- NOG2 (putative GTPase NOG2)
- SAM50 (SAM complex subunit SAM50)
- BFR1 (Bfr1p)
- MAK5 (ATP-dependent RNA helicase)
- TMA108 (Tma108p)
- TIF6 (translation initiation factor 6)
- CDC48 (AAA family ATPase CDC48)
- NOP12 (rRNA-processing protein NOP12)
- CPR6 (peptidylprolyl isomerase CPR6)
- NOP15 (rRNA-binding ribosome biosynthesis protein NOP15)
- SDA1 (Sda1p)
- GIS2 (mRNA-binding translational activator GIS2)
- YTM1 (Ytm1p)
- NOP7 (mRNA-binding ribosome synthesis protein NOP7)
- SKI3 (SKI complex subunit tetratricopeptide repeat protein SKI3)
- RVB2 (RuvB family ATP-dependent DNA helicase reptin)
- UBC
- RPN11 (proteasome regulatory particle lid subunit RPN11)
- VID30 (glucose-induced degradation complex subunit VID30)
- VID24 (glucose-induced degradation complex subunit VID24)
- TIF4631 (translation initiation factor eIF4G)
- NIP7 (ribosome biosynthesis protein NIP7)
- ARB1 (ATP-binding cassette family ATPase ARB1)
- RRP15 (rRNA-processing protein RRP15)
- FUN12 (translation initiation factor eIF5B)
- NSA1 (ribosome biosynthesis protein NSA1)
- IMD3 (IMP dehydrogenase IMD3)
- RKR1 (ubiquitin-protein ligase RKR1)
- SRO9 (Sro9p)
- NUG1 (RNA-binding GTPase NUG1)
- RLP7 (Rlp7p)
- DHH1 (DExD/H-box ATP-dependent RNA helicase DHH1)
- TOM1 (E3 ubiquitin-protein ligase TOM1)
- HYP2 (translation elongation factor eIF-5A)
- NMD3 (ribosome-binding protein NMD3)
- CBF5 (pseudouridine synthase CBF5)
- USA1 (Usa1p)
- SSB2 (Hsp70 family ATPase SSB2)
- VAM6 (Vam6p)
- BRX1 (ribosome biogenesis protein BRX1)
- URB2 (ribosome biogenesis protein URB2)
- RPL2A (60S ribosomal protein uL2 RPL2A)
- RVB1 (RuvB family ATP-dependent DNA helicase pontin)
- EFG1 (Efg1p)
- GLC7 (type 1 serine/threonine-protein phosphatase catalytic subunit GLC7)
- PUF2 (Puf2p)
- RPB3 (DNA-directed RNA polymerase II core subunit RPB3)
- RPN1 (proteasome regulatory particle base subunit RPN1)
- UBP3 (mRNA-binding ubiquitin-specific protease UBP3)
- RLI1 (Fe-S cluster-binding ribosome biosynthesis protein)
- PUF6 (Puf6p)
- MPP6 (Mpp6p)
- RAI1 (decapping nuclease)
- NAB2 (mRNA-binding protein NAB2)
- LOC1 (Loc1p)
- ARX1 (putative hydrolase)
- MAK21 (RNA-binding ribosome biosynthesis protein MAK21)
- CDC28 (cyclin-dependent serine/threonine-protein kinase CDC28)
- LSG1 (ribosome biogenesis GTPase LSG1)
- PSA1 (mannose-1-phosphate guanylyltransferase)
- NOP13 (Nop13p)
- SPB4 (ATP-dependent RNA helicase SPB4)
- DSN1 (MIND complex subunit DSN1)
- RMP1 (Rmp1p)
- SBP1 (Sbp1p)
- RQC1 (Rqc1p)
- PTA1 (RNA-processing protein PTA1)

Gene list: RPL8B
